Organism: Drosophila melanogaster
Source: Gene Ontology annotations
Aspect: biological process
Evidence codes: IBA biological aspect of ancestor; IEA electronic annotation; ISS sequence or structural similarity

Genes annotated directly (1):
- CG5757 (uncharacterized protein): involved in, IEA; ISS; IBA

GO term: dTDP biosynthetic process
The chemical reactions and pathways resulting in the formation of dTDP, deoxyribosylthymine diphosphate (2'-deoxyribosylthymine5'-diphosphate).
Identifier: GO:0006233
Synonyms: dTDP anabolism; dTDP biosynthesis; dTDP formation; dTDP synthesis
Parent terms: is a pyrimidine deoxyribonucleoside diphosphate biosynthetic process; is a pyrimidine deoxyribonucleotide biosynthetic process; is a dTDP metabolic process
